Common variable immunodeficiency
Homo sapiens, Enrichr library Rare Diseases AutoRIF ARCHS4 Predictions

Set type: genes associated with a disease
Resource: https://amp.pharm.mssm.edu/geneshot/

Genes (200):
NFKB2, STAT6, LILRB3, CORO1A, ARHGAP30, ADAM8, OAS1, GRK2, WAS, PRKCD, UNC93B1, RAPGEF1, HCLS1, TLR2, IL16, CD4, SP110, HLA-DRB1, MAP4K1, NOD2, LPXN, TNIP1, DEF6, SLC15A3, LAPTM5,
IL10RA, PARP12, RNF19B, SPI1, ICAM3, FERMT3, IRF7, TNFAIP8, CARD11, IL17RA, CD48, PARP10, MYD88, HLA-B, PARVG, PSD4, HLA-C, CYTH4, SIPA1, ARHGAP9, CDC42SE1, INPP5D, RIN3, HCK, VSIR,
TAGAP, VAV1, JAK3, TGFB1, CD37, RASSF5, RUNX3, FGD3, APOBR, TNFRSF14, PPM1M, RHOG, MOB3A, CYTH1, MX1, STX11, SASH3, NFKBIE, CSF2RB, CTSS, SUN2, ARHGAP27, LITAF, ARHGAP45, HLA-A,
EFHD2, LYN, SIGLEC9, PILRA, MAN2B1, LGALS9, EHD1, SELPLG, MGAT1, ARPC1B, PLEKHO1, DHX58, TNFAIP2, PTK2B, CYBA, KLF13, MX2, SBNO2, LRCH4, IKZF1, CCR5, GPSM3, ITGAL, TYMP, LCP1,
TBC1D10C, IRF5, NCF1C, TMC6, DOCK8, DOK3, ARHGAP4, ITGAX, SMAP2, ISG20, AOAH, NCF1, PLCB2, BCL3, THEMIS2, NBEAL2, PPP1R18, ADGRE2, PIK3R5, FGR, NFKB1, TRAF1, NCF1B, VASP, DOCK2,
FMNL1, HLA-E, TNFRSF1B, ARID5A, PTAFR, NCF2, IRF9, ACAP1, SQOR, STAT5A, CSK, ARRB2, PTPRC, NCF4, TFEB, ARHGEF1, HELZ2, IRF1, RPS6KA1, TCIRG1, APBB1IP, RELB, SHKBP1, OAS2, CCDC88B,
RASAL3, GBP2, TRIM25, ZC3H12A, RAC2, CD53, NINJ1, CORO7, STXBP2, ALOX5, SLAMF1, LCP2, CARMIL2, ARHGAP25, ARAP1, OGFR, MYO1F, TMC8, MYO9B, SH3BP1, MYO1G, TAP1, IL4R, PTPN6, CD3E,
NLRC5, LSP1, WIPF1, PIK3AP1, TYK2, GMIP, TRIM22, PIK3CD, NCKAP1L, GPR132, PLEKHO2, ADCY7, ADGRE5, DENND1C, GRK6, ADORA2A, LILRB1, EVI2B, LIMD2, OSCAR, PSTPIP1, ELF4, AKNA, FNBP1, LILRB2
